# cell plate formation involved in plant-type cell wall biogenesis

Organism: Arabidopsis thaliana
Source: Gene Ontology annotations
Aspect: biological process
Evidence codes: IBA biological aspect of ancestor; IDA direct assay; IEA electronic annotation; IGI genetic interaction; IMP mutant phenotype

The cell cycle process in which the cell plate is formed at the equator of the spindle in the dividing cells during early telophase. An example of this is found in Arabidopsis thaliana.

Genes annotated directly (9):
- AT4G34660 (SH3 domain-containing protein): acts upstream of or within, IDA PMID:28584166
- AT5G12150 (Rho GTPase activation protein (RhoGAP) with PH domain-containing protein): acts upstream of or within, IGI with AT5G19390 PMID:27501519 | involved in, IBA; IEA
- AT5G19390 (Rho GTPase activation protein (RhoGAP) with PH domain-containing protein): acts upstream of or within, IGI with AT5G12150 PMID:27501519 | involved in, IBA; IEA
- DL1 (dynamin-like protein): involved in, IMP PMID:18256049; IDA PMID:25234576; IDA PMID:28584166
- MOR1 (ARM repeat superfamily protein): acts upstream of or within, IMP PMID:15753108
- PHIP1 (phragmoplastin interacting protein 1): acts upstream of or within, IDA PMID:18621982
- REN1 (Rho GTPase activation protein (RhoGAP) with PH domain-containing protein): involved in, IBA
- SAR1: acts upstream of or within, IGI with VAMP721 PMID:22022536
- VAMP721 (vesicle-associated membrane protein 721): acts upstream of or within, IGI with SAR1 PMID:22022536

Identifier: GO:0009920
Synonyms: cell plate formation involved in cellulose and pectin-containing cell wall biogenesis
Parent terms: is a cell plate assembly; is a mitotic cell cycle process; part of plant-type cell wall biogenesis; part of cytoskeleton-dependent cytokinesis; part of mitotic nuclear division
